Organism: Homo sapiens
Source: Enrichr library DisGeNET
Set type: genes associated with a disease
Resource: https://www.disgenet.org

Genes (12):
- FGF12 (fibroblast growth factor 12)
- ELN (elastin)
- SH2B1 (SH2B adaptor protein 1)
- B2M (beta-2-microglobulin)
- MNX1 (motor neuron and pancreas homeobox 1)
- CCK (cholecystokinin)
- PON1 (paraoxonase 1)
- MLXIPL (MLX interacting protein like)
- GER (Gastroesophageal reflux)
- MLYCD (malonyl-CoA decarboxylase)
- NMS (neuromedin S)
- SNCA (synuclein alpha)

Set: Chronic constipation
